Mouse Motor Cortex-subclass-Astrocyte
Mus musculus, Enrichr library Azimuth 2023

Set type: marker genes of a cell type
Resource: https://azimuth.hubmapconsortium.org/

Genes (9):
- Wdr17 (WD repeat domain 17)
- Plpp3 (phospholipid phosphatase 3)
- Rorb (RAR-related orphan receptor beta)
- Rmst (rhabdomyosarcoma 2 associated transcript (non-coding RNA))
- Slc4a4 (solute carrier family 4 (anion exchanger), member 4)
- Htra1 (HtrA serine peptidase 1)
- Slc1a2 (solute carrier family 1 (glial high affinity glutamate transporter), member 2)
- Apoe (apolipoprotein E)
- Slc1a3 (solute carrier family 1 (glial high affinity glutamate transporter), member 3)
